hyp7(WBbt:0004149)
Caenorhabditis elegans, WormEnrichr library Anatomic Associations WormBase 2018

Set type: genes associated with an anatomical structure

Genes (21):
vang-1, let-765, lin-12, eor-2, vav-1, eor-1, ddb-1, sel-2, sur-2, egl-18, smp-1, daf-12, egl-17, alx-1, eps-8, cki-2, plx-1, eff-1, ect-2, chw-1, lin-36
